# Never had corneal graft surgery 5328 0

Organism: Homo sapiens
Source: Enrichr library UK Biobank GWAS v1
Set type: genes mapped to variants associated with a trait
Resource: https://www.ukbiobank.ac.uk/tag/gwas/

Genes (93):
- ABCG2 (ATP binding cassette subfamily G member 2 (JR blood group))
- ABI1 (abl interactor 1)
- ADAMTS19 (ADAM metallopeptidase with thrombospondin type 1 motif 19)
- AKAP6 (A-kinase anchoring protein 6)
- ANGPT1 (angiopoietin 1)
- ANKDD1A (ankyrin repeat and death domain containing 1A)
- ANKRD50 (ankyrin repeat domain 50)
- ARHGEF18 (Rho/Rac guanine nucleotide exchange factor 18)
- ATOSA (atos homolog A)
- BEND6 (BEN domain containing 6)
- CHSY3 (chondroitin sulfate synthase 3)
- CNTN4 (contactin 4)
- CYSLTR2 (cysteinyl leukotriene receptor 2)
- DDHD1 (DDHD domain containing 1)
- DHX15 (DEAH-box helicase 15)
- DMD (dystrophin)
- DUSP26 (dual specificity phosphatase 26)
- DYNLRB2 (dynein light chain roadblock-type 2)
- FHDC1 (FH2 domain containing 1)
- GEMIN6 (gem nuclear organelle associated protein 6)
- GLUD2 (glutamate dehydrogenase 2)
- GTSCR1 (Gilles de la Tourette syndrome chromosome region, candidate 1)
- HAS2 (hyaluronan synthase 2)
- HSD17B11 (hydroxysteroid 17-beta dehydrogenase 11)
- HSD17B3 (hydroxysteroid 17-beta dehydrogenase 3)
- IFNGR2 (interferon gamma receptor 2)
- IGSF1 (immunoglobulin superfamily member 1)
- ITGA11 (integrin subunit alpha 11)
- KCNMB2 (potassium calcium-activated channel subfamily M regulatory beta subunit 2)
- KCNQ1 (potassium voltage-gated channel subfamily Q member 1)
- KDM1B (lysine demethylase 1B)
- KDR (kinase insert domain receptor)
- KIAA1217 (KIAA1217)
- KLHL4 (kelch like family member 4)
- LAMC3 (laminin subunit gamma 3)
- LINGO2 (leucine rich repeat and Ig domain containing 2)
- LMX1A (LIM homeobox transcription factor 1 alpha)
- LPP (LIM domain containing preferred translocation partner in lipoma)
- LUZP2 (leucine zipper protein 2)
- MAGEB16 (MAGE family member B16)
- MICAL2 (microtubule associated monooxygenase, calponin and LIM domain containing 2)
- MIR3667HG (MIR3667 host gene)
- MMP16 (matrix metallopeptidase 16)
- MTA3 (metastasis associated 1 family member 3)
- MTAP (methylthioadenosine phosphorylase)
- MTMR7 (myotubularin related protein 7)
- NAP1L3 (nucleosome assembly protein 1 like 3)
- NID2 (nidogen 2)
- NR2C1 (nuclear receptor subfamily 2 group C member 1)
- NRG1 (neuregulin 1)
- NRXN1 (neurexin 1)
- NSUN6 (NOP2/Sun RNA methyltransferase 6)
- NXPH1 (neurexophilin 1)
- OFCC1 (orofacial cleft 1 candidate 1 (pseudogene))
- OR4E2 (olfactory receptor family 4 subfamily E member 2)
- PCDH7 (protocadherin 7)
- PCDH9 (protocadherin 9)
- PDE4D (phosphodiesterase 4D)
- PDIA4 (protein disulfide isomerase family A member 4)
- PGPEP1L (pyroglutamyl-peptidase I like)
- PLD1 (phospholipase D1)
- POU3F2 (POU class 3 homeobox 2)
- PPFIBP2 (PPFIB scaffold protein 2)
- PRMT6 (protein arginine methyltransferase 6)
- RGPD4 (RANBP2 like and GRIP domain containing 4)
- RGS12 (regulator of G protein signaling 12)
- RGS7BP (regulator of G protein signaling 7 binding protein)
- RNASEH1 (ribonuclease H1)
- RNF144A (ring finger protein 144A)
- RORA (RAR related orphan receptor A)
- SAT1 (spermidine/spermine N1-acetyltransferase 1)
- SDK2 (sidekick cell adhesion molecule 2)
- SHANK2 (SH3 and multiple ankyrin repeat domains 2)
- SKOR1 (SKI family transcriptional corepressor 1)
- SLC66A1LP (solute carrier family 66 member 1 like, pseudogene)
- SNX33 (sorting nexin 33)
- SORCS1 (sortilin related VPS10 domain containing receptor 1)
- ST3GAL1 (ST3 beta-galactoside alpha-2,3-sialyltransferase 1)
- STIM2 (stromal interaction molecule 2)
- SUCLG1 (succinate-CoA ligase GDP/ADP-forming subunit alpha)
- SYCP2L (synaptonemal complex protein 2 like)
- TANGO6 (transport and golgi organization 6 homolog)
- TBL1XR1 (TBL1X/Y related 1)
- TBXAS1 (thromboxane A synthase 1)
- TENT5A (terminal nucleotidyltransferase 5A)
- TMEM182 (transmembrane protein 182)
- TMEM43 (transmembrane protein 43)
- TSLIG3A (tRNA splicing ligase complex subunit 3A)
- TSPAN33 (tetraspanin 33)
- UBLCP1 (ubiquitin like domain containing CTD phosphatase 1)
- WNT6 (Wnt family member 6)
- XYLT1 (xylosyltransferase 1)
- ZNF519 (zinc finger protein 519)
